Gene list: urinary glycosaminoglycan excretion
Species: Homo sapiens
Database: Harmonizome dataset HPO Gene-Disease Associations
Description: Excretion of glycosaminoglycan in the urine. Glycosaminoglycans are long unbranched polysaccharides consisting of a repeating disaccharide unit. (Human Phenotype Ontology, HP_0003541)
Link: http://compbio.charite.de/hpoweb/showterm?id=HP:0003541
Set type: phenotype
Association: gene-phenotype associations by mapping disease genes to disease phenotypes
Measurement: association by data aggregation

Genes (16):
- ARSB (arylsulfatase B)
- FUCA1 (alpha-L-fucosidase 1)
- GALNS (galactosamine (N-acetyl)-6-sulfatase)
- GLB1 (galactosidase beta 1)
- GNPTAB (N-acetylglucosamine-1-phosphate transferase subunits alpha and beta)
- GNS (glucosamine (N-acetyl)-6-sulfatase)
- GUSB (glucuronidase beta)
- HGSNAT (heparan-alpha-glucosaminide N-acetyltransferase)
- HYAL1 (hyaluronidase 1)
- IDS (iduronate 2-sulfatase)
- IDUA (alpha-L-iduronidase)
- NAGLU (N-acetyl-alpha-glucosaminidase)
- PAPSS2 (3'-phosphoadenosine 5'-phosphosulfate synthase 2)
- RMRP (RNA component of mitochondrial RNA processing endoribonuclease)
- SGSH (N-sulfoglucosamine sulfohydrolase)
- SUMF1 (sulfatase modifying factor 1)
